monocyte aggregation (GO:0070487)
Mus musculus, miEAA, GO Annotations indirect mature

microRNAs (7):
- mmu-let-7b-5p
- mmu-let-7e-5p
- mmu-miR-122-5p
- mmu-miR-3074-1-3p
- mmu-miR-669a-3-3p
- mmu-miR-669a-3p
- mmu-miR-669o-3p
